# GO0032589 neuron projection membrane

Organism: Homo sapiens
Source: miEAA, miRWalk GO mature

microRNAs (13):
- hsa-miR-940
- hsa-miR-744-5p
- hsa-mir-31
- hsa-miR-335-5p
- hsa-miR-30b-5p
- hsa-miR-26b-5p
- hsa-miR-215-5p
- hsa-miR-145-5p
- hsa-miR-204-5p
- hsa-miR-98-5p
- hsa-miR-31-5p
- hsa-miR-101-3p
- hsa-miR-192-5p
